contractile ring
Homo sapiens, Harmonizome dataset COMPARTMENTS Curated Protein Localization Evidence Scores

A cytoskeletal structure composed of filamentous protein that forms beneath the membrane of many cells or organelles, in the plane of cell or organelle division. Ring contraction is associated with centripetal growth of the membrane that divides the cytoplasm of the two daughter cells or organelles. (Gene Ontology, GO_0070938)

Set type: cellular component
Association: protein-cellular component associations by integrating evidence from manual literature curation
Measurement: association by literature curation

Genes (7):
- DAG1 (dystroglycan 1)
- MAEA (macrophage erythroblast attacher, E3 ubiquitin ligase)
- ALKBH4 (alkB homolog 4, lysine demethylase)
- ANLN (anillin, actin binding protein)
- MYH9 (myosin heavy chain 9)
- PSTPIP1 (proline-serine-threonine phosphatase interacting protein 1)
- MYH2 (myosin heavy chain 2)
